Disease: transient neonatal diabetes mellitus 2
Species: Homo sapiens
Database: Rat Genome Database disease ontology annotations
Description: A transient neonatal diabetes mellitus that has material basis in heterozygous mutation in the ABCC8 gene on chromosome 11p15.
Identifier: DOID:0061174
Synonyms: TNDM2
Parent terms: is a autosomal dominant disease; is a transient neonatal diabetes mellitus
Evidence codes: EXP inferred from experiment; IAGP association of genotype and phenotype

Genes annotated directly (1):
- ABCC8 (ATP binding cassette subfamily C member 8): EXP from CTD; IAGP from ClinVar; IAGP from OMIM; 27 more
